# PMC3588201 F1

Organism: Homo sapiens
Source: Enrichr library PFOCR Pathways 2023
Set type: genes read from a pathway figure of a published paper
Resource: https://pfocr.wikipathways.org/

Genes (10):
STAT3 IRF7 IRF4 ID2 PDC FLT3 RELB IRF2 BATF BATF3

Study: PMC3588201
